Organism: Drosophila melanogaster
Source: Alliance of Genome Resources disease annotations
Evidence codes: IEA electronic annotation

Associated genes (5):
- Ih (I[[h]] channel): marker via orthology, IEA based on Hcn2 (Rno)
- IKKbeta (I-kappaB kinase beta): implicated via orthology, IEA based on IKBKB (Hsa)
- nan (nanchung): implicated via orthology, IEA based on Trpv3 (Rno)
- Octbeta2R (Octopamine beta2 receptor): implicated via orthology, IEA based on ADRB2 (Hsa)
- Octbeta3R (Octopamine beta3 receptor): implicated via orthology, IEA based on ADRB2 (Hsa)

Further genes annotated to more specific terms (63):
Bace cact Cat CatB CCAP-R CG17134 CG32354 CG32808 CG6508 CG9095 conv Cpes Dif Egfr Ercc1 Fit1 Fit2 fs(1)h fw Grip GstT1 GstT2 GstT3 GstT4 hay
Hr96 Itgbn Kdm3 LanA LanB2 mei-9 mew mus201 Odc1 Odc2 Pgcl pic PMCA PolH Pvr shg shot Snmp1 Snmp2 Spn28Dc Spn55B SPoCk Stat92E Sur-8 Tace
tbrd-1 Tehao Tfb5 Tg Tl Toll-9 Tsp74F WASp Xpac Xpc Xpd XRCC1 Zir

Disease: dermatitis
A skin disease characterized by itchy, erythematous, vesicular, weeping and crusting patches of skin.
Identifier: DOID:2723
Synonyms: dermatitides; inflammatory skin disease; skin inflammation
Parent terms: is a skin disease; is a Inflammation
Child terms with annotated genes: contact dermatitis (29); photosensitivity disease (15); bullous skin disease (18); seborrheic dermatitis (5); Drug Eruptions (1); Exfoliative Dermatitis (3); Neonatal Inflammatory Skin and Bowel Disease (2)
